Organism: Escherichia coli K-12
Source: Gene Ontology annotations
Aspect: molecular function
Evidence codes: EXP inferred from experiment; IBA biological aspect of ancestor; IDA direct assay; IEA electronic annotation

Genes annotated directly (2):
- adiA: enables, EXP PMID:12867448; IDA PMID:4870599; IDA PMID:8383109; IEA; 1 more
- speA: enables, EXP PMID:19603287; EXP PMID:2198270; IDA PMID:4571773; IDA PMID:8088419; 2 more

GO term: arginine decarboxylase activity
Catalysis of the reaction: L-arginine + H+ = agmatine + CO2.
Identifier: GO:0008792
Parent terms: is a carboxy-lyase activity
